NANOGNB (NANOG neighbor homeobox)
Homo sapiens, ChEA3 tissue library, liver

Content: genes co-expressed with the factor in samples of this tissue

Co-expressed genes (300):
LSM3P5, RP11-10I6.2, AL355480.3, RP11-29O13.1, RPL36AP29, RP1-241P17.7, RP11-58A11.2, AC000111.4, RPL3P11, RPL29P2, RPL7L1P1, ZSCAN22, BMS1P9, NLRP8, OR7E94P, RPL39P18, RBMX2, RP11-814E24.1, PDCL3P3, NDUFA3P3, RP11-603J24.7, AC012306.2, UBTFL3, FAM166AP2, AE000661.36,
KLF3P2, B3GNTL1P1, OR10AH1P, AC117490.2, MARK2P10, SNRPEP5, RP11-108B14.1, KCNJ1, FAM90A12, RP11-586E1.1, IL22, RP4-630J13.1, UQCRBP2, HNRNPKP2, RPL21P119, MYOZ2, UBTFL6, DEFT1P2, EFCAB9, MB, CDKL3, LAMTOR3P2, BMS1P13, SLC35G5, EEF1A1P1,
RP13-685P2.8, RP11-482L11.1, VDAC3P1, CAMKMT, TRAV35, RP11-1109M24.7, AC083855.5, MYL2, PDSS1P2, RP11-452D2.1, RP11-187C18.4, CHRNB4, CA6, HNRNPA1P5, CTC-412M14.6, LRRC37A5P, RP5-827A12.2, RP11-80N2.2, RP11-667M19.1, CSRP3, CCDC42, VENTXP2, PPP3R2, SSX13P, RP3-343K2.4,
RP11-142L1.3, RP11-544M22.3, AC092580.1, RP11-522B15.1, AC255093.2, RP1-62D2.4, RP11-156G14.6, RPS7P1, RP11-532L16.1, CACNA1G, FOXD4L5, RP4-633I8.3, RP4-796I17.5, TMEM174, NPM1P30, PIGCP2, RP3-405J10.2, AC008264.4, RP11-1G11.2, RP11-567O18.1, AC073610.5, RP4-631H13.4, CENPUP2, RP5-1073F15.1, RP11-15E18.5,
NDUFB4P6, HNRNPA1P22, MTND3P25, RP1-308E4.1, AC006335.11, CLDN8, SLC9A3P2, RP11-161N3.3, SYNPO2L, MYH7, RP11-79L9.2, GAD2, DAOA, XIRP1, RPS7P7, MYBPC3, ABCC6P2, RPS17P8, CTC-344H19.6, CTB-167G5.6, RD3, IGKV1D-12, RP4-728D4.3, AARD, GUSBP6,
NPHS2, RP11-57C19.6, AC019206.1, IL20, ARMC7, AC013439.4, RPL15P18, H2AZP6, RPSAP37, SMYD1, TRIP4, PRM3, RP3-399J4.2, RP4-635A23.4, RP11-1060J15.5, RP11-123J14.4, SDCBPP1, IFT22, RPL17P17, FAM86FP, MTRF1LP1, ZNF624, RBMX2P3, STYXL2, IGIP,
RP11-46B11.2, RP11-149F8.3, AC132008.1, RP11-20L24.1, CKM, ARX, RP11-2H8.4, ARHGAP42P5, PLA2G4D, RP3-477M7.6, RPL4P1, CTC-412M14.5, RP3-393P12.1, RP11-151F5.2, AC138744.2, YBX1P9, SUPV3L1, RP11-248J23.5, AC007347.1, RP1-272E8.1, IGHVII-28-2, RP11-524O24.2, RP11-252I14.1, HPF1, MTATP6P25,
STON1-GTF2A1L, ZNF774, AC007040.11, HDX, TOX4P1, RP11-349G13.1, RPL9P30, RPL17P33, TIMM9P2, RP11-629O1.3, GOLGA2P9, RP11-649E7.8, ACRV1, GTF2IP11, CDC42P1, RP11-617J18.1, RP11-330L19.1, OR9A1P, RAX2, RP11-458F8.3, RPL12P29, RP11-231P20.5, CTA-276O3.4, DNAH3, ASB7,
C2CD3, SYCP3, AC094019.4, NHP2P1, C5orf47, CDH12P2, RP11-1016B18.1, CCT6B, GEMIN6, H2BC19P, RP11-731C17.1, RP11-357G3.2, RP1-140K8.3, TXNP1, UNGP1, AC009961.5, AC079834.1, MADCAM1, YES1P1, RP11-401N16.2, AC092651.1, C1orf141, GOLGA8VP, CPLX4, MYCBPAP,
BMS1P11, PPIAP30, ARL14EP, BGLAP, CH507-9B2.9, RLN1, NF1P2, RPL23P11, PTCD1, RP11-15B17.2, TRAV8-6, RP11-641C17.1, WFDC9, RP11-465I4.3, CYP4F30P, TUBB8P8, RP11-87C12.2, RP11-195C7.2, RP11-266L9.1, RPP40P1, PAPOLG, SRL, ERP29P1, NF1P9, CTD-2552B11.3,
RP11-137N23.1, CELA3B, PHB1P19, RP1-69B13.2, RPS20P23, RP11-96K14.1, RP11-693N9.2, HMGB1P24, RABIF, VSX1, CENPIP1, RP11-313I2.8, OR4K2, U66059.29, PGBD4P8, RP11-715G15.2, RP11-326L17.1, HSPE1P16, UBE2CP4, RP11-296E7.1, C1orf87, RP11-707M1.1, CTA-440B3.1, PPIAP27, NDUFS5P5,
AC087499.7, BLACE, RP11-651J20.1, MRPL45P1, RP11-389O22.5, AC096775.2, NUCLEOLINP1, HMGN2P13, OR6C5P, RP11-429O2.1, OR4U1P, BDP1P, PRR23C, TAAR9, SLC25A36P1, KRTAP26-1, FABP3P2, VDAC2P1, OR51N1P, RP11-629P16.1, CELA1, TNP1, PSAT1P4, RP11-321E2.6, OR5B12
